Organism: Homo sapiens
Source: Harmonizome dataset HMDB Metabolites of Enzymes
Set type: metabolite
Association: protein-metabolite associations by manual literature curation
Measurement: association by literature curation

Genes (34):
PNLIP, APOA5, MGLL, APOA1, P4HB, DGAT1, MOGAT1, PLB1, SLC27A1, LIPA, PNLIPRP2, MOGAT2, LIPF, APOE, PNLIPRP1, CPT1A, PNPLA3, CETP, CES1, LIPE, CD36, PNPLA4, CPT2, LIPC, CPT1B,
MTTP, LPL, LIPG, APOC3, MOGAT3, APOA4, APOB, CEL, DGAT2

Set: TG(24:1(15Z)/22:2(13Z,16Z)/22:2(13Z,16Z))
Link: http://www.hmdb.ca/metabolites/HMDB52243
